medulla layer M9
Drosophila melanogaster, Alliance of Genome Resources curated wild-type expression

Middle layer of the inner medulla.

Identifier: FBbt:00003759
Synonyms: medulla layer 9
Parent terms: is a medulla layer; part of inner medulla

Genes expressed here (1):
- ChAT (Choline acetyltransferase): (adult stage, immunohistochemistry) PMID:10441750
